# C2BBE1

Organism: Homo sapiens
Source: Harmonizome dataset COSMIC Cell Line Gene CNV Profiles
Set type: cell line
Association: gene-cell line associations by copy number variation of gene across cell lines
Measurement: copy number variation by microarray

The C2BBe1 (brush border expressing) cell line was cloned in 1988 from the Caco-2 cell line by limiting dilution. (BRENDA Tissue and Enzyme Source Ontology, BTO_0005156)

Low copy number (4):
- OR52N5 (olfactory receptor family 52 subfamily N member 5)
- AMY2A (amylase alpha 2A)
- AMY1A (amylase alpha 1A)
- OR52N1 (olfactory receptor family 52 subfamily N member 1)
